GO term: constitutive heterochromatin formation
Species: Homo sapiens
Database: Gene Ontology annotations
Description: The compaction of chromatin into heterochromatin, a conformation that is refractory to transcription and in that involves the methylation of histone H3K9. Constitutive heterochromatin cannot be converted back to euchromatin, the transcriptionally-active conformation.
Identifier: GO:0140719
Synonyms: constitutive heterochromatin assembly
Parent terms: is a heterochromatin formation
Child terms with annotated genes: DNA methylation-dependent constitutive heterochromatin formation (39); pericentric heterochromatin formation (6); subtelomeric heterochromatin formation (10); transposable element silencing by heterochromatin formation (24)
Aspect: biological process
Evidence codes: IBA biological aspect of ancestor; IDA direct assay; IEA electronic annotation; ISS sequence or structural similarity; TAS traceable author statement

Genes annotated directly (8):
- L3MBTL1 (L3MBTL histone methyl-lysine binding protein 1): involved in, IDA PMID:18408754
- MORC2 (MORC family CW-type zinc finger 2): involved in, IDA PMID:28581500
- MPHOSPH8 (M-phase phosphoprotein 8): involved in, IDA PMID:28581500; IBA
- PPHLN1 (periphilin 1): involved in, IDA PMID:28581500
- TASOR (transcription activation suppressor): involved in, IDA PMID:28581500
- XIST (X inactive specific transcript): involved in, TAS (part of random inactivation of X chromosome) PMID:32482714
- ZNF512 (zinc finger protein 512): involved in, ISS; IEA
- ZNF512B (zinc finger protein 512B): involved in, ISS

Complexes and other annotated entities (1):
- X inactive specific transcript: involved in, TAS (part of random inactivation of X chromosome) PMID:31048766

Further genes annotated to more specific terms (56):
- MBD3L4 (methyl-CpG binding domain protein 3 like 4)
- SUV39H2 (SUV39H2 histone lysine methyltransferase)
- EHMT1 (euchromatic histone lysine methyltransferase 1)
- TDRD5 (tudor domain containing 5)
- MBD3L5 (methyl-CpG binding domain protein 3 like 5)
- ATRX (ATRX chromatin remodeler)
- RIF1 (replication timing regulatory factor 1)
- TEX15 (testis expressed 15, meiosis and synapsis associated)
- SMYD5 (SMYD family member 5)
- MAEL (maelstrom spermatogenic transposon silencer)
- TNRC18 (trinucleotide repeat containing 18)
- MBD3L2B (methyl-CpG binding domain protein 3 like 2B)
- EHMT2 (euchromatic histone lysine methyltransferase 2)
- MBD3L3 (methyl-CpG binding domain protein 3 like 3)
- SPIN1 (spindlin 1)
- DOT1L (DOT1 like histone lysine methyltransferase)
- TDRD12 (tudor domain containing 12)
- EZH2 (enhancer of zeste 2 polycomb repressive complex 2 subunit)
- PIWIL1 (piwi like RNA-mediated gene silencing 1)
- HAT1 (histone acetyltransferase 1)
- TDRD9 (tudor domain containing 9)
- MBD1 (methyl-CpG binding domain protein 1)
- ZNF304 (zinc finger protein 304)
- SETDB1 (SET domain bifurcated histone lysine methyltransferase 1)
- BEND3 (BEN domain containing 3)
- SIRT6 (sirtuin 6)
- DNMT3L (DNA methyltransferase 3 like)
- SUV39H1 (SUV39H1 histone lysine methyltransferase)
- MOV10L1 (Mov10 like RNA helicase 1)
- SMARCA5 (SNF2 related chromatin remodeling ATPase 5)
- ATF7IP (activating transcription factor 7 interacting protein)
- PIWIL4 (piwi like RNA-mediated gene silencing 4)
- C19orf84 (chromosome 19 open reading frame 84)
- SPOCD1 (SPOC domain containing 1)
- MBD3 (methyl-CpG binding domain protein 3)
- DNMT3A (DNA methyltransferase 3 alpha)
- PPM1D (protein phosphatase, Mg2+/Mn2+ dependent 1D)
- TDRD1 (tudor domain containing 1)
- MBD2 (methyl-CpG binding domain protein 2)
- FKBP6 (FKBP prolyl isomerase family member 6 (inactive))
- TRIM28 (tripartite motif containing 28)
- DAXX (death domain associated protein)
- MBD3L2 (methyl-CpG binding domain protein 3 like 2)
- SUZ12 (SUZ12 polycomb repressive complex 2 subunit)
- SIRT2 (sirtuin 2)
- HDAC1 (histone deacetylase 1)
- MBD3L1 (methyl-CpG binding domain protein 3 like 1)
- RESF1 (retroelement silencing factor 1)
- G2E3 (G2/M-phase specific E3 ubiquitin protein ligase)
- CENPV (centromere protein V)
- EZH1 (enhancer of zeste 1 polycomb repressive complex 2 subunit)
- DDX4 (DEAD-box helicase 4)
- HELLS (helicase, lymphoid specific)
- PIWIL2 (piwi like RNA-mediated gene silencing 2)
- DNMT1 (DNA methyltransferase 1)
- SIRT1 (sirtuin 1)
